MAGOH (Homo sapiens): relations recorded in curated interaction databases

MAGOH interacts with ACIN1 (IntAct/BioGRID) [PMID 23084401]; ACTB (BioGRID) [PMID 23084401]; ACTC1 (BioGRID) [PMID 23084401]; ALYREF (IntAct/BioGRID/HPRD) [PMID 11707413, 23084401]; APPBP2 (IntAct/BioGRID) [PMID 26496610]; AQR (IntAct/BioGRID) [PMID 23084401]; BCAS2 (IntAct/BioGRID) [PMID 23084401]; BCLAF1 (IntAct) [PMID 23084401]; BLM (BioGRID) [PMID 23084401]; BMI1 (IntAct/BioGRID) [PMID 24457600, 34316702]; BOLA2 (BioGRID) [PMID 23084401]; BOLA2B (BioGRID) [PMID 23084401]; CAMSAP3 (BioGRID) [PMID 23084401]; CAPZA1 (BioGRID) [PMID 23084401]; CAPZB (BioGRID) [PMID 23084401]; CASC3 (IntAct/DIP/BioGRID/HPRD) [PMID 14973490, 16170325, 16209946, 16923391, 16931718, 18066079 and 8 more]; CCDC9 (IntAct/BioGRID) [PMID 23084401]; CDC40 (IntAct/BioGRID) [PMID 23084401]; CDC5L (IntAct/BioGRID) [PMID 23084401]; CEP70 (IntAct/BioGRID) [PMID 32296183]; CGAS (BioGRID) [PMID 30471916]; CHCHD1 (BioGRID) [PMID 32877691]; CHMP4C (BioGRID) [PMID 31586073]; CHTOP (IntAct/BioGRID) [PMID 23084401]; CLNS1A (BioGRID) [PMID 23084401].
MAGOH interacts with CNBP (IntAct) [PMID 17353931]; CORO1A (IntAct/BioGRID) [PMID 21988832]; CPSF6 (BioGRID) [PMID 35271311]; CPSF7 (BioGRID) [PMID 34133714]; CRNKL1 (IntAct/BioGRID) [PMID 23084401]; CROCC (IntAct/BioGRID) [PMID 26496610]; CUL7 (BioGRID) [PMID 31343991]; CWC15 (IntAct/BioGRID) [PMID 23084401]; CWC22 (IntAct) [PMID 23084401]; DBN1 (BioGRID) [PMID 23084401]; DDX17 (IntAct/BioGRID) [PMID 23084401]; DDX39A (IntAct) [PMID 23084401]; DDX39B (IntAct/BioGRID) [PMID 23084401, 35271311]; DDX3X (IntAct/BioGRID) [PMID 23084401]; DDX41 (IntAct) [PMID 25920683]; DFFB (IntAct/BioGRID) [PMID 26186194, 28514442, 33961781]; DHX15 (IntAct/BioGRID) [PMID 23084401]; DHX8 (IntAct) [PMID 23084401]; DNAJC9 (BioGRID) [PMID 33957083]; DNMT3B (IntAct/BioGRID) [PMID 26496610]; DOCK4 (BioGRID) [PMID 23084401]; DOT1L (BioGRID) [PMID 35850772]; DPH2 (IntAct/BioGRID) [PMID 32296183]; DPP4 (BioGRID) [PMID 34709727]; DPPA4 (IntAct/BioGRID) [PMID 32296183].
MAGOH interacts with DYRK2 (BioGRID) [PMID 36736316]; E2F4 (BioGRID) [PMID 35253629]; EEF1A1 (BioGRID) [PMID 23084401]; EEF2 (IntAct) [PMID 20371770]; EFTUD2 (IntAct/BioGRID) [PMID 23084401]; EIF4A3 (IntAct/DIP/BioGRID/HPRD) [PMID 14730019, 14973490, 16170325, 16209946, 16601204, 16923391 and 9 more]; EIF4B (BioGRID) [PMID 23084401]; EIF6 (IntAct) [PMID 17353931]; EP300 (BioGRID) [PMID 30110629]; EPB41L3 (BioGRID) [PMID 23084401]; ERH (IntAct/BioGRID) [PMID 23084401]; ESR1 (IntAct/BioGRID) [PMID 31527615]; ESR2 (BioGRID) [PMID 29509190]; EZH2 (BioGRID) [PMID 24457600]; FANCD2 (BioGRID) [PMID 31180492]; FASN (BioGRID) [PMID 23084401]; FBL (BioGRID) [PMID 23084401]; FEM1A (IntAct/BioGRID) [PMID 26496610]; FLT1 (IntAct/BioGRID) [PMID 35384245]; FMR1 (IntAct/BioGRID) [PMID 23084401]; FOXA1 (BioGRID) [PMID 27926873]; FXR1 (IntAct/BioGRID) [PMID 32296183]; FYTTD1 (IntAct/BioGRID) [PMID 23084401]; GH1 (IntAct) [PMID 17353931]; GOLGA2 (IntAct/BioGRID) [PMID 25416956, 32296183].
MAGOH interacts with GOLGA4 (IntAct/BioGRID) [PMID 26496610]; GSPT2 (BioGRID) [PMID 33961781]; H1-2 (IntAct) [PMID 23084401]; H2AC1 (IntAct/BioGRID) [PMID 23084401]; H2AC7 (IntAct/BioGRID) [PMID 23084401]; H2BC10 (IntAct/BioGRID) [PMID 23084401]; H2BC4 (IntAct/BioGRID) [PMID 23084401]; H2BC6 (IntAct/BioGRID) [PMID 23084401]; H2BC7 (IntAct/BioGRID) [PMID 23084401]; H2BC8 (IntAct/BioGRID) [PMID 23084401]; H3-4 (IntAct/BioGRID) [PMID 23084401]; H4C1 (IntAct/BioGRID) [PMID 23084401]; H4C11 (IntAct/BioGRID) [PMID 23084401]; H4C12 (IntAct/BioGRID) [PMID 23084401]; H4C13 (IntAct/BioGRID) [PMID 23084401]; H4C14 (IntAct/BioGRID) [PMID 23084401]; H4C15 (IntAct/BioGRID) [PMID 23084401]; H4C16 (IntAct/BioGRID) [PMID 23084401]; H4C2 (IntAct/BioGRID) [PMID 23084401]; H4C3 (IntAct/BioGRID) [PMID 23084401]; H4C4 (IntAct/BioGRID) [PMID 23084401]; H4C5 (IntAct/BioGRID) [PMID 23084401]; H4C6 (IntAct/BioGRID) [PMID 23084401]; H4C8 (IntAct/BioGRID) [PMID 23084401]; H4C9 (IntAct/BioGRID) [PMID 23084401].
MAGOH interacts with HNF4A (BIND) [PMID 14988562]; HNRNPC (IntAct/BioGRID) [PMID 23084401]; HNRNPF (IntAct/BioGRID) [PMID 23084401]; HNRNPH1 (IntAct/BioGRID) [PMID 23084401]; HNRNPH2 (IntAct/BioGRID) [PMID 23084401]; HNRNPK (BioGRID) [PMID 23084401]; HNRNPL (BioGRID) [PMID 23084401]; HNRNPM (IntAct/BioGRID) [PMID 23084401]; HNRNPU (IntAct/BioGRID) [PMID 23084401]; HPS5 (IntAct/BioGRID) [PMID 26496610]; HSPA1A (IntAct/BioGRID) [PMID 23084401]; HSPA1B (IntAct/BioGRID) [PMID 23084401]; HSPA4L (IntAct/BioGRID) [PMID 26496610]; HSPA7 (BioGRID) [PMID 23084401]; HSPA8 (BioGRID) [PMID 23084401]; HSPA9 (BioGRID) [PMID 23084401]; ILF2 (IntAct/BioGRID) [PMID 23084401]; ILF3 (IntAct/BioGRID) [PMID 23084401]; IPO13 (IntAct/BioGRID/HPRD) [PMID 11447110, 21139563, 23435562]; ITGA1 (IntAct/BioGRID) [PMID 26496610]; ITPRIPL2 (IntAct/BioGRID) [PMID 26496610]; JAK1 (BioGRID) [PMID 23084401]; KIF16B (IntAct/BioGRID) [PMID 26496610]; KIF17 (IntAct/BioGRID) [PMID 26496610]; KIF26A (IntAct/BioGRID) [PMID 26496610].
MAGOH interacts with KIF3B (IntAct/BioGRID) [PMID 26496610]; KRAS (BioGRID) [PMID 27684187]; KRT1 (BioGRID) [PMID 23084401]; KRT10 (BioGRID) [PMID 23084401]; KRT14 (BioGRID) [PMID 23084401]; KRT19 (BioGRID) [PMID 23084401]; KRT2 (BioGRID) [PMID 23084401]; KRT5 (BioGRID) [PMID 23084401]; KRT9 (BioGRID) [PMID 23084401]; LHX4 (IntAct/BioGRID) [PMID 35140242]; LMNB1 (BioGRID) [PMID 35271311]; LUZP4 (BioGRID) [PMID 25662211]; MAGOH2P (BioGRID) [PMID 23084401]; MAGOHB (IntAct/BioGRID) [PMID 23084401, 26496610]; MAP1B (BioGRID/HPRD) [PMID 16014633, 23084401]; MAP3K4 (IntAct/BioGRID) [PMID 26496610]; MAPRE1 (BioGRID) [PMID 35271311]; MATR3 (IntAct/BioGRID) [PMID 23084401]; MAX (BIND) [PMID 12808131]; MCM2 (BioGRID) [PMID 25963833]; MEN1 (BioGRID) [PMID 35850772]; MOB2 (BioGRID) [PMID 23084401]; MYC (BIND/BioGRID) [PMID 12808131, 35013218]; MYCN (BioGRID) [PMID 35013218]; MYH10 (BioGRID) [PMID 23084401].
MAGOH interacts with MYH9 (BioGRID) [PMID 23084401]; NCBP1 (IntAct) [PMID 32960270]; NCBP3 (IntAct) [PMID 26382858, 32960270]; NKAPD1 (IntAct/BioGRID) [PMID 28514442, 33961781]; NME2 (IntAct) [PMID 17353931]; NXF1 (BioGRID/HPRD) [PMID 11707413]; PFKFB3 (BioGRID) [PMID 23084401]; PGAM5 (IntAct/BioGRID) [PMID 23084401]; PGD (IntAct/BioGRID) [PMID 26496610]; PHF6 (BioGRID) [PMID 22720776]; PINX1 (IntAct) [PMID 17353931]; PLRG1 (IntAct/BioGRID) [PMID 23084401]; PNN (IntAct/BioGRID) [PMID 23084401, 26186194, 28514442]; POLDIP3 (IntAct) [PMID 23084401]; POLR2E (IntAct) [PMID 20371770]; POTEJ (BioGRID) [PMID 23084401]; PPIE (IntAct/BioGRID) [PMID 23084401]; PPM1B (BioGRID) [PMID 23084401]; PPP1R16B (IntAct/BioGRID) [PMID 32296183]; PRDX1 (BioGRID) [PMID 23084401]; PRMT1 (IntAct/BioGRID) [PMID 23084401]; PRMT5 (BioGRID) [PMID 23084401]; PRP4K (IntAct/BioGRID) [PMID 23084401]; PRPF19 (IntAct/BioGRID) [PMID 23084401]; PRPF8 (IntAct/BioGRID) [PMID 23084401].
MAGOH interacts with PTBP2 (BioGRID) [PMID 34133714]; PTBP3 (IntAct) [PMID 22575643]; PYM1 (IntAct/DIP/BioGRID) [PMID 16209946, 18066079, 19410547, 19478851, 23084401, 24981860 and 5 more]; R3HCC1L (BioGRID) [PMID 20930030]; RALY (IntAct) [PMID 23084401]; RAN (BioGRID) [PMID 23084401]; RANBP9 (BioGRID) [PMID 35833506]; RBKS (IntAct/BioGRID) [PMID 26496610]; RBM10 (BioGRID) [PMID 23084401]; RBM22 (IntAct/BioGRID) [PMID 23084401]; RBM3 (BioGRID) [PMID 26472337]; RBM33 (BioGRID) [PMID 35271311]; RBM39 (IntAct/BioGRID) [PMID 23084401, 35271311]; RBM8A (BIND/IntAct/DIP/BioGRID/HPRD) [PMID 10662555, 11447110, 11707413, 12730685, 12781131, 14730019 and 27 more]; RBMX (BioGRID) [PMID 23084401]; RIOK1 (BioGRID) [PMID 23084401]; RNF2 (BioGRID) [PMID 24457600]; RNPS1 (IntAct/BioGRID) [PMID 17353931, 23084401, 33961781]; RPL10 (IntAct/BioGRID) [PMID 23084401]; RPL13 (IntAct/BioGRID) [PMID 23084401]; RPL13A (IntAct/BioGRID) [PMID 23084401]; RPL15 (IntAct/BioGRID) [PMID 23084401]; RPL17 (IntAct/BioGRID) [PMID 23084401]; RPL18 (IntAct/BioGRID) [PMID 23084401]; RPL19 (IntAct/BioGRID) [PMID 23084401].
MAGOH interacts with RPL21 (IntAct/BioGRID) [PMID 23084401]; RPL24 (IntAct/BioGRID) [PMID 23084401]; RPL26 (IntAct/BioGRID) [PMID 23084401]; RPL26L1 (IntAct/BioGRID) [PMID 23084401]; RPL27A (BioGRID) [PMID 23084401]; RPL28 (IntAct/BioGRID) [PMID 23084401]; RPL3 (IntAct/BioGRID) [PMID 23084401]; RPL4 (IntAct/BioGRID) [PMID 23084401]; RPL6 (IntAct/BioGRID) [PMID 23084401]; RPL7 (IntAct/BioGRID) [PMID 23084401]; RPL7A (IntAct/BioGRID) [PMID 23084401]; RPL8 (IntAct/BioGRID) [PMID 23084401]; RPS11 (IntAct/BioGRID) [PMID 23084401]; RPS2 (BioGRID) [PMID 23084401]; RPS24 (IntAct/BioGRID) [PMID 23084401]; RPS3 (IntAct/BioGRID) [PMID 23084401]; RPS6 (IntAct/BioGRID) [PMID 23084401]; RPS8 (IntAct/BioGRID) [PMID 23084401]; RPS9 (IntAct/BioGRID) [PMID 23084401]; RTCB (BioGRID) [PMID 35271311]; RUVBL1 (IntAct) [PMID 20371770]; RUVBL2 (IntAct) [PMID 20371770]; SAP18 (IntAct/BioGRID) [PMID 23084401]; SARNP (IntAct/BioGRID) [PMID 28514442, 33961781]; SCAF1 (IntAct) [PMID 23084401].
MAGOH interacts with SCRN3 (IntAct/BioGRID) [PMID 26186194, 28514442, 33961781]; SCYL2 (BioGRID) [PMID 23084401]; SF3A1 (IntAct/BioGRID) [PMID 23084401, 35271311]; SF3B1 (IntAct/BioGRID) [PMID 23084401, 35271311]; SF3B2 (IntAct/BioGRID) [PMID 23084401]; SF3B3 (IntAct/BioGRID) [PMID 23084401]; SLC25A5 (IntAct/BioGRID) [PMID 23084401]; SLC35E1 (IntAct/BioGRID) [PMID 26496610]; SMG1 (IntAct/BioGRID) [PMID 16452507, 19417104, 20371770]; SMG6 (BioGRID) [PMID 20930030]; SMG8 (IntAct) [PMID 20371770]; SMG9 (IntAct) [PMID 20371770]; SNIP1 (BioGRID) [PMID 26186194, 30404004]; SNRNP200 (IntAct/BioGRID) [PMID 23084401]; SNRNP40 (IntAct/BioGRID) [PMID 23084401]; SNRNP70 (IntAct/BioGRID) [PMID 23084401]; SNRPA (BioGRID) [PMID 35271311]; SNRPB (IntAct/BioGRID) [PMID 23084401, 35271311]; SNRPC (BioGRID) [PMID 35271311]; SNRPD1 (BioGRID) [PMID 23084401]; SNRPD2 (BioGRID) [PMID 23084401]; SNRPD3 (IntAct/BioGRID) [PMID 23084401]; SNW1 (IntAct/BioGRID) [PMID 23084401]; SNX29 (IntAct/BioGRID) [PMID 26496610]; SON (IntAct/BioGRID) [PMID 23084401].
MAGOH interacts with SPIN1 (BioGRID) [PMID 23084401]; SPIN2A (BioGRID) [PMID 23084401]; SPTAN1 (BioGRID) [PMID 23084401]; SPTBN1 (BioGRID) [PMID 23084401]; SRPK1 (IntAct/BioGRID) [PMID 23602568]; SRPK2 (IntAct/BioGRID) [PMID 23602568]; SRRM1 (IntAct/BioGRID) [PMID 23084401]; SRRM2 (IntAct/BioGRID) [PMID 23084401]; SRSF1 (IntAct/BioGRID) [PMID 23084401]; SRSF10 (IntAct/BioGRID) [PMID 23084401]; SRSF12 (IntAct/BioGRID) [PMID 23084401]; SRSF2 (IntAct/BioGRID) [PMID 23084401]; SRSF3 (IntAct/BioGRID) [PMID 23084401]; SRSF4 (IntAct/BioGRID) [PMID 23084401]; SRSF5 (BioGRID) [PMID 23084401]; SRSF6 (IntAct/BioGRID) [PMID 23084401]; SRSF7 (IntAct/BioGRID) [PMID 23084401]; SRSF8 (IntAct/BioGRID) [PMID 23084401]; SRSF9 (IntAct/BioGRID) [PMID 23084401]; SSRP1 (BioGRID) [PMID 35271311]; STK38 (BioGRID) [PMID 23084401]; STK38L (BioGRID) [PMID 23084401]; SUZ12 (BioGRID) [PMID 24457600]; TADA2A (IntAct/BioGRID) [PMID 25416956]; TDRD3 (BioGRID) [PMID 20930030, 29395067].
MAGOH interacts with TFIP11 (BioGRID) [PMID 34133714]; TGS1 (IntAct/BioGRID) [PMID 26496610]; THRAP3 (IntAct/BioGRID) [PMID 23084401]; TNIP2 (BioGRID) [PMID 27609421]; TOP1 (BioGRID) [PMID 35271311]; TOP2A (BioGRID) [PMID 35271311]; TRA2A (IntAct/BioGRID) [PMID 23084401]; TRA2B (IntAct/BioGRID) [PMID 23084401]; TRAPPC13 (IntAct/BioGRID) [PMID 26496610]; TRIM67 (BioGRID) [PMID 36215168]; TSN (BioGRID) [PMID 23084401]; TTI1 (IntAct) [PMID 20371770]; TUBA1B (IntAct) [PMID 23084401]; UBB (IntAct/BioGRID) [PMID 26186194, 28514442, 33961781]; UBE2E3 (IntAct) [PMID 19549727]; UPF1 (IntAct/DIP/BioGRID) [PMID 18066079, 19417104, 20371770, 22522823, 35271311]; UPF2 (IntAct/DIP) [PMID 18066079, 20371770, 20479275, 22522823]; UPF3A (IntAct) [PMID 16601204]; UPF3B (IntAct/DIP/BioGRID) [PMID 16209946, 16601204, 18066079, 19410547, 19478851, 20479275 and 3 more]; VIM (IntAct/BioGRID) [PMID 23084401]; WDR77 (BioGRID) [PMID 23084401]; XAB2 (IntAct/BioGRID) [PMID 23084401]; XIST (BioGRID) [PMID 17333237]; YBX1 (IntAct/BioGRID) [PMID 23084401]; YBX3 (IntAct/BioGRID) [PMID 23084401].
MAGOH interacts with YTHDC1 (IntAct/BioGRID) [PMID 23084401]; YWHAG (IntAct) [PMID 17353931]; YWHAQ (IntAct/BioGRID/HPRD) [PMID 15324660, 17353931]; ZC3H11A (IntAct) [PMID 23084401]; ZC3H13 (IntAct/BioGRID) [PMID 23084401]; ZC3H14 (IntAct) [PMID 23084401]; ZC3H18 (BioGRID) [PMID 29298432]; ZKSCAN8 (IntAct/BioGRID) [PMID 32296183]; ZNF207 (IntAct/BioGRID) [PMID 26496610]; ZNF609 (IntAct/BioGRID) [PMID 26496610]; ZRANB1 (IntAct/BioGRID) [PMID 32296183].
MAGOH is in a complex with ACIN1 (CORUM) [PMID 12226669]; ALYREF (CORUM) [PMID 1473001, 11991638, 12226669]; AQR (CORUM) [PMID 11991638, 12226669]; BCAS2 (CORUM) [PMID 12226669]; BUD13 (CORUM) [PMID 12226669]; BUD31 (CORUM) [PMID 12226669]; CACTIN (CORUM) [PMID 11991638, 12226669]; CASC3 (IntAct/CORUM) [PMID 11532962, 14681455, 16209946, 16314458, 16797590, 16923391 and 3 more]; CD2BP2 (CORUM) [PMID 12226669]; CDC40 (CORUM) [PMID 11991638, 12226669]; CDC5L (CORUM) [PMID 11991638, 12226669]; CDK12 (CORUM) [PMID 12226669]; CFAP20 (CORUM) [PMID 12226669]; CIRBP (CORUM) [PMID 12226669]; CPSF6 (CORUM) [PMID 12226669]; CRNKL1 (CORUM) [PMID 11991638, 12226669]; CTNNBL1 (CORUM) [PMID 12226669]; CWC15 (CORUM) [PMID 11991638, 12226669]; CWC22 (CORUM) [PMID 11991638, 12226669]; CWC27 (CORUM) [PMID 11991638]; DDX17 (CORUM) [PMID 12226669]; DDX23 (CORUM) [PMID 11991638, 12226669]; DDX39B (CORUM) [PMID 1473001, 12226669]; DDX3X (CORUM) [PMID 12226669]; DDX41 (CORUM) [PMID 11991638, 12226669].
MAGOH is in a complex with DDX46 (CORUM) [PMID 12226669]; DDX5 (CORUM) [PMID 11991638, 12226669]; DHX15 (CORUM) [PMID 12226669]; DHX16 (CORUM) [PMID 12226669]; DHX35 (CORUM) [PMID 11991638]; DHX38 (CORUM) [PMID 11991638, 12226669]; DHX8 (CORUM) [PMID 11991638, 12226669]; DHX9 (CORUM) [PMID 12226669]; DNAJC8 (CORUM) [PMID 12226669]; EFTUD2 (CORUM) [PMID 11991638, 12226669]; EIF4A3 (IntAct/CORUM) [PMID 1473001, 11532962, 11991638, 12226669, 14681455, 16209946 and 7 more]; ESS2 (CORUM) [PMID 11991638, 12226669]; FRG1 (CORUM) [PMID 11991638]; GPATCH1 (CORUM) [PMID 11991638]; HNRNPA1 (CORUM) [PMID 11991638]; HNRNPA2B1 (CORUM) [PMID 11991638]; HNRNPA3 (CORUM) [PMID 11991638]; HNRNPC (CORUM) [PMID 11991638]; HNRNPF (CORUM) [PMID 11991638]; HNRNPH1 (CORUM) [PMID 11991638]; HNRNPK (CORUM) [PMID 11991638]; HNRNPM (CORUM) [PMID 11991638]; HNRNPR (CORUM) [PMID 11991638]; HNRNPU (CORUM) [PMID 11991638]; HTATSF1 (CORUM) [PMID 12226669].
MAGOH is in a complex with IGF2BP3 (CORUM) [PMID 12226669]; IK (CORUM) [PMID 12226669]; IPO13 (CORUM) [PMID 11447110]; ISY1 (CORUM) [PMID 11991638, 12226669]; LSM2 (CORUM) [PMID 11991638, 12226669]; LSM3 (CORUM) [PMID 11991638, 12226669]; LSM4 (CORUM) [PMID 12226669]; LSM6 (CORUM) [PMID 12226669]; LSM7 (CORUM) [PMID 12226669]; LUC7L3 (CORUM) [PMID 12226669]; MFAP1 (CORUM) [PMID 12226669]; MOV10 (CORUM) [PMID 12226669]; MTREX (CORUM) [PMID 11991638, 12226669]; NCBP1 (CORUM) [PMID 12226669]; NCBP2 (CORUM) [PMID 12226669]; NUDT21 (CORUM) [PMID 12226669]; PABPC1 (CORUM) [PMID 11991638, 12226669]; PAXBP1 (CORUM) [PMID 12226669]; PLRG1 (CORUM) [PMID 11991638, 12226669]; PNN (CORUM) [PMID 11991638]; PPIE (CORUM) [PMID 11991638, 12226669]; PPIH (CORUM) [PMID 12226669]; PPIL1 (CORUM) [PMID 11991638, 12226669]; PPIL2 (CORUM) [PMID 12226669]; PPIL3 (CORUM) [PMID 11991638, 12226669].
MAGOH is in a complex with PPM1G (CORUM) [PMID 12226669]; PPWD1 (CORUM) [PMID 11991638, 12226669]; PRP4K (CORUM) [PMID 11991638, 12226669]; PRPF18 (CORUM) [PMID 12226669]; PRPF19 (CORUM) [PMID 11991638, 12226669]; PRPF3 (CORUM) [PMID 12226669]; PRPF31 (CORUM) [PMID 12226669]; PRPF4 (CORUM) [PMID 12226669]; PRPF40A (CORUM) [PMID 12226669]; PRPF6 (CORUM) [PMID 11991638, 12226669]; PRPF8 (CORUM) [PMID 11991638, 12226669]; PUF60 (CORUM) [PMID 12226669]; PYM1 (CORUM) [PMID 16209946]; RALY (CORUM) [PMID 11991638]; RBM15 (CORUM) [PMID 12226669]; RBM17 (CORUM) [PMID 12226669]; RBM22 (CORUM) [PMID 11991638, 12226669]; RBM25 (CORUM) [PMID 12226669]; RBM39 (CORUM) [PMID 12226669]; RBM8A (IntAct/CORUM) [PMID 1473001, 11447110, 11532962, 11991638, 12226669, 12781131 and 10 more]; RBMX (CORUM) [PMID 11991638]; RNPS1 (CORUM) [PMID 1473001, 12226669]; SART1 (CORUM) [PMID 11991638, 12226669]; SF1 (CORUM) [PMID 12226669]; SF3A1 (CORUM) [PMID 11991638, 12226669].
MAGOH is in a complex with SF3A2 (CORUM) [PMID 11991638, 12226669]; SF3A3 (CORUM) [PMID 11991638, 12226669]; SF3B1 (CORUM) [PMID 11991638, 12226669]; SF3B2 (CORUM) [PMID 11991638, 12226669]; SF3B3 (CORUM) [PMID 11991638, 12226669]; SF3B4 (CORUM) [PMID 12226669]; SF3B6 (CORUM) [PMID 12226669]; SLU7 (CORUM) [PMID 11991638, 12226669]; SMG1 (CORUM) [PMID 16452507]; SMNDC1 (CORUM) [PMID 12226669]; SMU1 (CORUM) [PMID 12226669]; SNRNP200 (CORUM) [PMID 11991638, 12226669]; SNRNP27 (CORUM) [PMID 12226669]; SNRNP40 (CORUM) [PMID 11991638, 12226669]; SNRNP70 (CORUM) [PMID 12226669]; SNRPA (CORUM) [PMID 12226669]; SNRPA1 (CORUM) [PMID 11991638, 12226669]; SNRPB (CORUM) [PMID 11991638, 12226669]; SNRPB2 (CORUM) [PMID 11991638, 12226669]; SNRPC (CORUM) [PMID 12226669]; SNRPD1 (CORUM) [PMID 11991638, 12226669]; SNRPD2 (CORUM) [PMID 11991638, 12226669]; SNRPD3 (CORUM) [PMID 11991638, 12226669]; SNRPE (CORUM) [PMID 11991638, 12226669]; SNRPF (CORUM) [PMID 11991638, 12226669].
MAGOH is in a complex with SNRPG (CORUM) [PMID 11991638, 12226669]; SNU13 (CORUM) [PMID 12226669]; SNW1 (CORUM) [PMID 11991638, 12226669]; SPEN (CORUM) [PMID 12226669]; SRRM1 (CORUM) [PMID 1473001, 11991638, 12226669]; SRRM2 (CORUM) [PMID 11991638, 12226669]; SRRT (CORUM) [PMID 12226669]; SRSF1 (CORUM) [PMID 11991638, 12226669]; SRSF11 (CORUM) [PMID 12226669]; SRSF2 (CORUM) [PMID 12226669]; SRSF3 (CORUM) [PMID 12226669]; SRSF4 (CORUM) [PMID 12226669]; SRSF5 (CORUM) [PMID 12226669]; SRSF6 (CORUM) [PMID 12226669]; SRSF7 (CORUM) [PMID 12226669]; SRSF9 (CORUM) [PMID 12226669]; SYF2 (CORUM) [PMID 11991638, 12226669]; SYNCRIP (CORUM) [PMID 11991638]; TCERG1 (CORUM) [PMID 12226669]; TFIP11 (CORUM) [PMID 11991638, 12226669]; THOC1 (CORUM) [PMID 12226669]; THOC2 (CORUM) [PMID 12226669]; THOC3 (CORUM) [PMID 12226669]; THOC5 (CORUM) [PMID 12226669]; THOC6 (CORUM) [PMID 12226669].
MAGOH is in a complex with THOC7 (CORUM) [PMID 12226669]; TRA2B (CORUM) [PMID 12226669]; TRIR (CORUM) [PMID 12226669]; TXNL4A (CORUM) [PMID 12226669]; U2AF1 (CORUM) [PMID 11991638, 12226669]; U2AF2 (CORUM) [PMID 12226669]; U2SURP (CORUM) [PMID 12226669]; UPF2 (CORUM) [PMID 16452507]; UPF3B (CORUM) [PMID 1473001, 16452507]; USP39 (CORUM) [PMID 12226669]; VIRMA (CORUM) [PMID 12226669]; WBP11 (CORUM) [PMID 12226669]; WDR83 (CORUM) [PMID 11991638]; WTAP (CORUM) [PMID 12226669]; XAB2 (CORUM) [PMID 11991638, 12226669]; ZCCHC8 (CORUM) [PMID 11991638]; ZNF207 (CORUM) [PMID 12226669].